Organism: Homo sapiens
Source: HGNC gene groups

Members (11):
HMGA1, HMGN4, HMGA2, HMGB3, HMGB1, HMGN3, HMGB4, HMGB2, HMGN1, HMGN5, HMGN2

Gene group: Canonical high mobility group
Identifier: HGNC group 511
Parent terms: subgroup of High mobility group (HMG)
